pulmonary fibrosis
Rattus norvegicus, Rat Genome Database, Mammalian Phenotype annotations

formation of fibrous tissue within the lung often resulting from inflammation or injury

Identifier: MP:0006050
Synonyms: lung fibrosis
Parent terms: is a abnormal lung morphology

Genes whose perturbation gives this phenotype (1):
- Ddah1 (dimethylarginine dimethylaminohydrolase 1): PMID:31402164
